Gene set: positive regulation of transcription from rna polymerase ii promoter in response to endoplasmic reticulum stress
Species: Homo sapiens
Database: Harmonizome dataset GO Biological Process Annotations
Description: Any process that activates or increases the frequency, rate or extent of transcription from an RNA polymerase II promoter as a result of an endoplasmic reticulum stress. (Gene Ontology, GO_1990440)
Link: http://amigo.geneontology.org/amigo/term/GO:1990440
Set type: biological process
Association: gene-biological process associations from curated gene annotations
Measurement: association by literature curation

Genes (9):
ATF4, ATF6, ATF6B, CEBPB, CREB3L1, CREB3L3, DDIT3, HSPA5, MBTPS2
